Organism: Mus musculus
Source: CellMarker 2.0
Tissue: Bone
Condition: normal

Marker genes (4):
- Batf3 (basic leucine zipper transcription factor, ATF-like 3): single-cell sequencing (PMID 27580035)
- Ifi205 (interferon activated gene 205): single-cell sequencing (PMID 27580035)
- Mycl (Mycl proto-oncogene, bHLH transcription factor): single-cell sequencing (PMID 27580035)
- Slamf7 (SLAM family member 7): single-cell sequencing (PMID 27580035)

Cell type: Dendritic cell, Bone
Cell Ontology: CL:0000451
Papers: Single-cell analysis of mixed-lineage states leading to a binary cell fate choice. Nature 2016 (PMID 27580035)
